# regulation of Notch signaling pathway

Organism: Mus musculus
Source: Gene Ontology annotations
Aspect: biological process
Evidence codes: IBA biological aspect of ancestor; IC inferred by curator; IDA direct assay; IEA electronic annotation; IGI genetic interaction; IMP mutant phenotype; ISO sequence orthology; ISS sequence or structural similarity

Any process that modulates the frequency, rate or extent of the Notch signaling pathway.

Genes annotated directly (22):
- Adam10 (a disintegrin and metallopeptidase domain 10): involved in, IMP PMID:29397483
- Ascl1 (achaete-scute family bHLH transcription factor 1): acts upstream of or within, IMP (regulates Notch signaling pathway) PMID:19191219
- Cd46 (CD46 antigen, complement regulatory protein): involved in, ISO
- Dicer1 (dicer 1, ribonuclease type III): involved in, IC PMID:20805985
- Dtx1 (deltex 1, E3 ubiquitin ligase): involved in, IEA; ISO
- Dtx3 (deltex 3, E3 ubiquitin ligase): involved in, ISS; ISO
- Galnt11 (polypeptide N-acetylgalactosaminyltransferase 11): involved in, ISS; IBA
- Gas2 (growth arrest specific 2): acts upstream of or within, IMP PMID:27734842
- Il6st (interleukin 6 signal transducer): acts upstream of or within, IDA PMID:12629177
- Lfng (LFNG O-fucosylpeptide 3-beta-N-acetylglucosaminyltransferase): involved in, IDA PMID:16385447; IMP PMID:28089369; IBA; IEA
- Mfng (MFNG O-fucosylpeptide 3-beta-N-acetylglucosaminyltransferase): involved in, IMP PMID:28089369; IBA; IEA
- Notch1 (notch 1): acts upstream of or within, IGI with Notch4 PMID:24667410
- Notch4 (notch 4): acts upstream of or within, IGI with Notch1 PMID:24667410
- Pofut1 (protein O-fucosyltransferase 1): involved in, ISS; IBA; IEA; ISO
- Poglut1 (protein O-glucosyltransferase 1): acts upstream of or within, IMP PMID:21490058
- Postn (periostin, osteoblast specific factor): acts upstream of or within, IMP (regulates Notch signaling pathway) PMID:19723774
- Prag1 (PEAK1 related kinase activating pseudokinase 1): involved in, IMP PMID:25038227
- Rfng (RFNG O-fucosylpeptide 3-beta-N-acetylglucosaminyltransferase): involved in, IMP PMID:28089369; IBA; IEA
- Srebf2 (sterol regulatory element binding factor 2): involved in, ISS
- Synj2bp (synaptojanin 2 binding protein): involved in, ISS; IEA; ISO
- Tspear (thrombospondin type laminin G domain and EAR repeats): involved in, ISS; IEA; ISO
- Yjefn3 (YjeF N-terminal domain containing 3): involved in, ISS

Genes annotated directly: involved in, IBA (4):
- Neurl1a (neuralized E3 ubiquitin protein ligase 1A)
- Llgl1 (LLGL1 scribble cell polarity complex component)
- Llgl2 (LLGL2 scribble cell polarity complex component)
- Nle1 (notchless homolog 1)

Shown not to apply (2):
- Cc2d1b (coiled-coil and C2 domain containing 1B): acts upstream of or within, IMP PMID:26720614
- Cc2d1a (coiled-coil and C2 domain containing 1A): acts upstream of or within, IMP PMID:26720614

Further genes annotated to more specific terms (77):
Tspan14, Dlx2, Tm2d2, Slc35h1, Tcim, Tm2d1, Dll1, Kctd10, Slc35c1, Cbfa2t2, Mmp14, Hey2, Zmiz1, Dlk1, Nrarp, Jag2, Yap1, Epn2, Arrb1, Hey1, Chac1, Itgb1bp1, Fgf10, Ccn3, Nfkbia,
Gsx2, Arrdc1, Mettl3, Kit, Src, Gdpd5, Mrpl4, Sox2, Robo2, Stat3, Hif1an, Dll3, Tm2d3, Tgfb2, Gdf2, Tspan5, Egfl7, Rhbdf2, Ovol2, Bend6, Acvrl1, Aak1, Ythdf2, Dlk2, Rita1,
Dlx1, Zbtb7a, Wnt1, Pdcd10, Hes1, Nod2, Fbxw7, Hes5, Bmp7, Robo1, Dll4, Kctd1, Herc2, Tspan15, Gata5, Tm9sf5, Cntn6, Enho, Mesp1, Jag1, Rmp64, Trp63, Gata2, Bmp2k, Ccnc,
Lrrk2, Bcl6

Identifier: GO:0008593
Synonyms: regulation of N signaling pathway; regulation of N signalling pathway; regulation of Notch signalling pathway
Parent terms: is a regulation of signal transduction
Regulates: regulates Notch signaling pathway
Child terms with annotated genes: negative regulation of Notch signaling pathway (41); positive regulation of Notch signaling pathway (49)
